Organism: Danio rerio
Source: Gene Ontology annotations
Aspect: biological process
Evidence codes: IBA biological aspect of ancestor

Genes annotated directly (2):
- med1 (mediator complex subunit 1): involved in, IBA
- med1l (mediator complex subunit 1-like): involved in, IBA

GO term: cellular response to thyroid hormone stimulus
A change in state or activity of a cell (in terms of movement, secretion, enzyme production, gene expression, etc.) as a result of a thyroid hormone stimulus.
Identifier: GO:0097067
Parent terms: is a cellular response to hormone stimulus; is a response to thyroid hormone
